microRNA set: DNALI1
Species: Homo sapiens
Database: miEAA, miRTarBase mature

microRNAs (9):
hsa-miR-548t-3p hsa-miR-665 hsa-miR-548aa hsa-miR-548ap-3p hsa-miR-4768-3p hsa-miR-335-5p hsa-miR-7-5p hsa-miR-6077 hsa-miR-539-5p
